# THYMUS (BULK TISSUE)

Organism: Homo sapiens
Source: Enrichr library ARCHS4 Tissues
Set type: genes most highly and specifically expressed in a cell line or tissue across uniformly processed public RNA-seq samples
Resource: http://amp.pharm.mssm.edu/archs4

Genes (2315):
A2M, ABCA12, ABCA3, ABCA7, ABCD3, ABCG1, ABCG4, ABI3, ABT1P1, ABTB3, ACAP1, ACHE, ACKR1, ACKR5, ACMSD, ACSF3, ACSM4, ACSM5P1, ACSM6, ACTG1P22, ACTG1P3, ADA, ADAD2, ADAM20P1, ADAM7,
ADAMDEC1, ADAMTS10, ADAMTS15, ADAMTS17, ADAMTS18, ADAMTS7P1, ADCY10P1, ADCY4, ADGRA2, ADGRB2, ADGRE1, ADGRF5, ADH1A, ADORA2A, ADORA3, AEBP1, AFAP1L1, AFAP1L2, AFF2, AGAP10P, AGAP13P, AGAP2, AGAP5, AGAP6, AGAP7P,
AGAP9, AGTR2, AHCYP5, AIRE, AKAP17BP, AKNA, AKR1C8, AKR1D1P1, ALAS2, ALDH1A2, ALDH3A1, ALDH3B2, ALDH5A1, ALG10, ALKAL2, ALLC, ALOX5AP, ALPG, ALPK2, ALX3, AMBRA1, AMOTL1, ANAPC1P1, ANGPTL1, ANKFN1,
ANKRD18A, ANKRD18EP, ANKRD20A1, ANKRD20A11P, ANKRD20A17P, ANKRD20A18P, ANKRD20A2P, ANKRD20A5P, ANKRD20A7P, ANKRD22, ANKRD33B, ANKRD36BP2, ANKRD62P1, ANKRD65, ANLN, ANO9, ANOS1, ANOS2P, ANTXRL, ANTXRLP1, ANXA2R, ANXA8, ANXA8L1, AOC3, AOX2P,
AOX3P, APBB1, APBB1IP, APLNR, APOBEC2, AQP1, AQP3, ARAP2, ARHGAP11A, ARHGAP11B, ARHGAP19, ARHGAP19-SLIT1, ARHGAP30, ARHGAP33, ARHGAP36, ARHGAP4, ARHGAP42, ARHGAP45, ARHGEF15, ARHGEF18, ARHGEF6, ARHGEF7, ARL5C, ARMC12, ARMC5,
ARPP21, ARRDC5, ARSLP1, ASCL1, ASCL3, ASCL4, ASCL5, ASF1B, ASPM, ASPN, ASS1P1, ATAD2, ATE1OSP, ATG9B, ATP11B, ATP13A4, ATP1B1P1, ATP23, ATP2A1, ATP2A3, ATP4A, ATP4B, ATP6AP1L, ATP6V1G1P6, ATP8A1,
ATXN3L, AURKB, AVPR1A, AVPR2, AXIN2, B4GALT6, BACH2, BAHCC1, BAHD1, BCL11B, BCL2, BCL2L1, BCL2L11, BCORP1, BDKRB2, BEND3P1, BEND3P3, BEND4, BEND5, BFSP2, BHLHE23, BIRC3, BIVM-ERCC5, BLID, BLK,
BLNK, BMAL1, BMF, BMP8A, BMS1P21, BMS1P3, BMS1P7, BNC1, BPI, BPIFB2, BPIFB9P, BTG1P1, BTG2, BTLA, BTNL10P, BUB1, BUB1B, C11orf16, C1QA, C1QB, C1QC, C1QTNF3-AMACR, C1QTNF7, C2CD4B, C4A,
C4B, C7, CA8, CACNA1C, CALML3, CALN1, CAMK4, CAP2P1, CAPN11, CAPN3, CAPN6, CAPSL, CARD11, CARD18, CARMIL2, CASP8AP2, CBFA2T3, CBX2, CBX4, CBX8, CCDC134, CCDC141, CCDC146, CCDC171, CCDC179,
CCDC183, CCDC22, CCDC3, CCDC33, CCDC71, CCDC71L, CCDC78, CCDC88C, CCL13, CCL14, CCL17, CCL18, CCL19, CCL21, CCL25, CCL27, CCM2L, CCNA2, CCNB2, CCND3, CCNE2, CCNF, CCNL2P1, CCR12P, CCR4,
CCR7, CCR8, CCR9, CCRL2, CCSAP, CD101, CD163L1, CD177, CD19, CD1A, CD1B, CD1C, CD1D, CD1E, CD2, CD200R1, CD207, CD247, CD27, CD274, CD28, CD38, CD3D, CD3E, CD3G,
CD4, CD40LG, CD48, CD5, CD52, CD5L, CD6, CD69, CD7, CD72, CD79A, CD80, CD8A, CD8B, CD8B2, CD93, CD96, CDC20, CDC25A, CDC25C, CDC42BPG, CDC42EP3P1, CDC45, CDCA2, CDCA5,
CDCA7, CDCA8, CDH1, CDH23, CDH24, CDH3, CDH5, CDHR1, CDIPTOSP, CDK1, CDK2, CDK3, CDKN2C, CDR1, CDRT15, CDRT15P1, CDX1, CDY4P, CEL, CELF6, CENPA, CENPE, CENPF, CENPUP2, CEP120,
CEP128, CEP131, CEP164P1, CEP192, CEP55, CEP70, CEP72, CEP85L, CERS6, CETP, CFAP144, CFAP44, CFAP47, CFB, CFC1, CGB7, CH25H, CHFR, CHI3L2, CHIA, CHIAP1, CHIT1, CHMP7, CHRM4, CHRNA2,
CHRNA3, CHRNA6, CHRNA9, CHRND, CHRNG, CHST2, CHST4, CHTF18, CIB2, CICP14, CICP16, CICP6, CILP, CIT, CKM, CKS1BP7, CLC, CLCA2, CLDN1, CLDN20, CLDN3, CLDN34, CLDN5, CLEC10A, CLEC14A,
CLEC1A, CLEC2L, CLEC3B, CLEC9A, CLIC3, CLIC6, CLSTN3, CLUHP3, CMAHP, CMPK2, CMTM1, CMTM2, CMYA5, CNOT12, CNTFR, CNTN4, COL11A2, COL12A1, COL14A1, COL15A1, COL16A1, COL17A1, COL19A1, COL22A1, COL3A1,
COL4A1, COL4A2, COL4A4, COL6A2, COL6A4P2, COL6A6, COL8A2, CORO1A, COX4I2, COX5BP2, COX5BP3, CPA5, CPHL1P, CPLX1, CPNE7, CPVL, CPXM1, CPXM2, CR2, CRAMP1, CRISPLD1, CROCC, CRYGN, CSAG1, CSAG2,
CSAG3, CSH1, CSH2, CSN1S1, CSNK1A1P1, CSPG4, CSPG4P10, CSPG4P11, CSPG4P5, CST1, CST4, CT62, CTAGE7P, CTHRC1P1, CTLA4, CTSG, CTSV, CUBN, CUL9, CXCL10, CXCL11, CXCL12, CXCL13, CXCL9, CXCR2P1,
CXCR4, CXCR6, CYBB, CYFIP2, CYP1B1, CYP26B1, CYP2U1, CYP3A4, CYP4F23P, CYP4F25P, CYP4F29P, CYP4F30P, CYP4F32P, CYP4F35P, CYP4F60P, CYTIP, DAB2IP, DACT2, DAPK1, DBH, DCAF12L1, DCAF15, DCAF8L2, DCDC2C, DCHS1,
DDIT4, DDX11, DDX12P, DDX18P1, DDX18P5, DDX60, DEF6, DEFA1, DEFA1B, DEFA3, DEFA4, DEFA6, DEFA8P, DEFB109B, DEFB109D, DENND1C, DENND2D, DEPDC1, DEPDC1B, DES, DFFBP1, DGKA, DHH, DHX58, DIAPH3,
DIRC3, DLEU7, DLG4, DLGAP2, DLGAP5, DLK1, DLL4, DMBT1, DMP1, DMRT2, DNA2, DNAH1, DNAH8, DNASE1L2, DNM1P47, DNMBP, DNMT3L, DNTT, DOC2GP, DOCK10, DOCK2, DOCK8, DOCK9, DOK2, DPP4,
DPPA2P1, DPPA2P4, DPT, DPYS, DRC11, DRC11L, DRICH1, DRP2, DSC2, DSCC1, DSG1, DSG3, DSP, DTL, DUSP16, DUSP2, DYNC2I2, DYRK2, DYSF, E2F2, E2F7, E2F8, EBF3, EBI3, ECM2,
EDAR, EDC4, EDDM3CP, EDEM1, EDNRA, EEIG1, EEPD1, EFL1P1, EGFLAM, EGFR, EGR2, EGR3, EI24P2, EIF4A2P1, EIF4BP5, ELANE, ELF4, ELFN2, ELOA3P, ELOVL4, ENDOU, ENPEP, ENPP3, ENPP7P1, ENPP7P10,
ENPP7P11, ENPP7P14, ENPP7P2, ENPP7P3, ENPP7P4, ENPP7P7, ENTHD1, ENTREP1, EPB41, EPHA1, EPHA3, EPHB6, EPHX2, EPN3, EPSTI1, EPX, ERAP1, ERICH3, ERICH6, ERLEC1P1, ERVFRD-1, ESPL1, ESRP2, ETDB, ETS1,
EVA1A, EVI2A, EVPLL, EXO1, EXOC3L4, EYA2, EYA4, F13A1, FA2H, FAAH2, FABP4, FADD, FAM106C, FAM163A, FAM238B, FAM25BP, FAM25EP, FAM25G, FAM27B, FAM27E2, FAM27E3, FAM53B, FAM78A, FAM86HP, FAM90A12,
FAM90A2P, FAM91A3P, FANCG, FAT2, FATE1, FBF1, FBH1, FBLN2, FBLN5, FBP2, FBXL13, FBXL14, FBXL19, FBXW10B, FCER2, FCGBP, FCHO1, FCMR, FCRL3, FDCSP, FDPSP7, FERMT3, FEZF2, FGD3, FGF10,
FGF11, FIGNL2, FKBP4P1, FLG, FLNB, FMNL1, FMO1, FMO2, FMOD, FNDC9, FOLR2, FOXC1, FOXD4L1, FOXD4L3, FOXE1, FOXG1, FOXN1, FOXO6, FOXP3, FOXS1, FPR3, FREM3, FRG2KP, FRMD1, FUT4,
FXYD2, FXYD6-FXYD2, FYB1, FZD6, GABRA5, GAL3ST4, GALNT2, GALNT7, GAPDHP37, GAPDHP42, GAPDHS, GARIN4, GAS1, GAS2L1P2, GAS6, GAST, GATA3, GCNT4, GCSAM, GFI1, GFRA1, GFRA2, GHRH, GHRL, GIMAP4,
GIMAP5, GIMAP6, GIMAP8, GJA4, GJA5, GJA9, GJB2, GJB3, GJB4, GJB5, GJB6, GKN1, GLCCI1, GLTPD2, GLUD1P6, GLYATL1, GLYCTK, GMEB2, GMIP, GNA15, GNRHR, GOLGA2P10, GOLGA2P7, GOLGA5P1, GOLGA8M,
GOLGA8VP, GPC2, GPC3, GPIHBP1, GPR174, GPR31, GPR34, GPR55, GPR61, GPR65, GPR79P, GPR87, GPRASP3P1, GPSM3, GRAMD1B, GRAMD4, GRAP, GRAP2, GRAPL, GRHL2, GRHL3, GRIFIN, GRK1, GRK6, GUCY2F,
GULOP, GUSBP4, GUSBP8, GUSBP9, GVINP1, GXYLT1P4, GZMM, H1-10, H1-12P, H1-2, H1-3, H1-4, H1-5, H1-6, H2AC10P, H2AC11, H2AC12, H2AC13, H2AC14, H2AC15, H2AC16, H2AC17, H2AC18, H2AC19, H2AC20,
H2AC21, H2AC4, H2AC6, H2AC7, H2AC8, H2AC9P, H2AX, H2BC10, H2BC11, H2BC12, H2BC12L, H2BC13, H2BC14, H2BC15, H2BC16P, H2BC17, H2BC18, H2BC20P, H2BC21, H2BC27P, H2BC3, H2BC4, H2BC5, H2BC6, H2BC7,
H2BC8, H2BC9, H2BP2, H3-4, H3-7, H3C1, H3C10, H3C11, H3C12, H3C13, H3C14, H3C15, H3C2, H3C3, H3C4, H3C6, H3C7, H3C8, H3P4, H4C1, H4C10P, H4C11, H4C13, H4C14, H4C2,
H4C4, H4C5, H4C6, H4C8, H4C9, HAND2, HAO2, HASPIN, HBA1, HBA2, HBB, HBG1, HBG2, HBM, HBZ, HCAR2, HCG22, HCG27, HCG9P5, HDAC4, HDAC7, HES4, HHAT, HHIP, HIC1,
HIGD1AP18, HIP1R, HIRA, HIVEP2, HIVEP3, HJURP, HKDC1, HLA-DOB, HLA-DQA2, HLA-DQB1, HLA-DQB2, HLA-DRB5, HLA-J, HMCN2, HMGB1P14, HMGB1P35, HMGB3P20, HMGN1P2, HMGN2P15, HMGN2P20, HMGN2P28, HMGN2P30, HMGN2P35, HMGN2P36, HMGN2P38,
HMGN2P5, HMMR, HNRNPA1P21, HNRNPA1P34, HNRNPA1P49, HNRNPA1P5, HNRNPA1P57, HNRNPA1P62, HNRNPA1P68, HNRNPA1P76, HNRNPA3P11, HNRNPA3P15, HOMER2P1, HOXA2, HOXA3, HOXA4, HOXB2, HOXB3, HOXB4, HPGD, HRNR, HS3ST6, HSF5, HSFY2, HSPA8P20,
HSPA8P3, HSPB8, ICOS, ID3, IDO1, IDSP1, IFI44L, IFT140, IFT70A, IFT70B, IGF2, IGFALS, IGFN1, IGHA1, IGHE, IGHG1, IGHG2, IGHG3, IGHG4, IGHGP, IGHJ4, IGHM, IGHV1-12, IGHV1-14, IGHV1-17,
IGHV1-2, IGHV1-24, IGHV1-3, IGHV1-45, IGHV1-46, IGHV1-69-2, IGHV1OR15-1, IGHV3-13, IGHV3-19, IGHV3-21, IGHV3-23, IGHV3-29, IGHV3-30, IGHV3-33, IGHV3-35, IGHV3-36, IGHV3-38, IGHV3-41, IGHV3-42, IGHV4-34, IGHV4-39, IGHV4-59, IGHV5-51, IGHV7-27, IGHV7-34-1,
IGHVII-31-1, IGHVIII-2-1, IGHVIII-38-1, IGKC, IGKJ1, IGKJ2, IGKV1-33, IGKV1-5, IGKV1D-39, IGKV3-11, IGKV3-15, IGKV3-20, IGKV4-1, IGLC1, IGLC2, IGLC3, IGLL1, IGLL3P, IGLL5, IGLV2-23, IGLV3-1, IGLV3-19, IGLV3-21, IGLVIVOR22-2, IGSF10,
IGSF3, IGSF5, IKBKE, IKZF1, IKZF2, IKZF3, IL10RA, IL16, IL17REL, IL21, IL21R, IL22RA2, IL2RB, IL2RG, IL31RA, IL32, IL33, IL34, IL36A, IL36RN, IL4I1, IL7R, IL9R, IL9RP3, IMPA1P1,
INCENP, INHCAP, INSRR, INTS1, INTS6L, IPCEF1, IQCH, IQSEC3, IRAG2, IRF6, IRF8, IRS1, IRS4, IRX1, IRX6, ISL1, ISLR, ISY1-RAB43, ITGA4, ITGAD, ITGAL, ITGB2, ITGB4, ITIH4, ITK,
ITM2A, ITPKB, ITPR2, ITPR3, IVL, JADE3, JAG2, JCAD, JCHAIN, JPH1, JRK, KATNBL1P3, KBTBD11, KCNA1, KCNA2, KCNA3, KCNB2, KCNE5, KCNG3, KCNIP3, KCNJ13, KCNJ4, KCNJ8, KDM5D, KDM8,
KDR, KIAA0040, KIAA1217, KIF11, KIF12, KIF14, KIF15, KIF20A, KIF21B, KIF24, KIF26A, KIF28P, KIF2C, KIF4A, KIF7, KIFC1, KIRREL1, KIRREL2, KIZ, KLC2, KLF12, KLF13, KLF17P2, KLHDC7B, KLHL11,
KLHL15, KLRA1P, KLRB1, KLRC3, KLRC4-KLRK1, KNOP1P2, KNOP1P4, KREMEN2, KRT1, KRT13, KRT14, KRT15, KRT16, KRT16P1, KRT16P3, KRT17, KRT17P1, KRT17P2, KRT17P4, KRT17P6, KRT18P29, KRT18P31, KRT18P34, KRT18P39, KRT18P57,
KRT18P61, KRT18P63, KRT18P7, KRT19, KRT2, KRT23, KRT3, KRT31, KRT32, KRT33B, KRT36, KRT38, KRT4, KRT5, KRT6A, KRT6B, KRT71, KRT72, KRT73, KRT75, KRT77, KRT78, KRT79, KRT81, KRT83,
KRT84, KRT85, KRT86, KRT89P, KRT8P1, KRT8P33, KRT8P34, KRT8P39, KRT9, KRTAP5-11, KRTDAP, KYNUP1, LAD1, LAIR1, LAMA2, LAMA3, LAMB3, LAMC2, LAMP3, LAT, LBH, LCK, LCP1, LCP2, LCT,
LDC1P, LDHAL6FP, LDHAP2, LDLRAD4, LEF1, LGALS7, LGALS7B, LHFPL1, LIFR, LIG1, LIG4, LILRA4, LIME1, LIMS2, LINC00328-2P, LINGO4, LIPJ, LIPK, LLPHP2, LMAN1L, LMNB1, LMNB2, LMO7, LMO7DN, LORICRIN,
LPXN, LRCH1, LRCOL1, LRIG3, LRP5, LRRC1, LRRC10B, LRRC14B, LRRC37A17P, LRRC37A4P, LRRC38, LRRC45, LRRC61, LRRC63, LRRC77P, LRRN2, LRTM3, LSM3P3, LSP1, LTB, LTF, LY6D, LY75, LY75-CD302, LYPD3,
LYST, LYVE1, LZTFL1, MAB21L2, MAFK, MAL, MALRD1, MAML3, MAP10, MAP1A, MAP6D1, MAPK15, MAPK4, MAPK6P3, MAPK8IP3, MATN1, MAZ, MBLAC1, MBNL3, MC1R, MCHR1, MCM2, MCM5, MDC1, MDM4,
MED13L, MED28P7, MEGF6, MEOX1, MEOX2, MFAP4, MFNG, MICD, MIER3, MIPEPP3, MKI67, MKRN3, MMP12, MMP8, MMP9, MMRN2, MOXD2P, MPEG1, MPO, MPZL2, MRC1, MROH2A, MRPL35P3, MRPS31P4, MRPS6P2,
MS4A1, MS4A15, MS4A4A, MSH5-SAPCD1, MSL2, MST1, MST1R, MTA1, MTA3, MTATP6P19, MTHFD1P1, MTMR1, MTND5P15, MTSS2, MUC15, MUC16, MUC22, MUC3A, MUC5B, MX1, MXD3, MXRA5, MYB, MYBL2, MYBPC1,
MYBPC2, MYCL, MYCN, MYH1, MYH8, MYL1, MYL6BP1, MYLK2, MYO15B, MYO18B, MYO1G, MYO5B, MYO7B, MYOC, MYOT, MZB1, NAPSB, NAT14, NBEAL2, NBPF5P, NCAPD2, NCAPD3, NCAPG, NCAPH, NCBP2L,
NCKAP1L, NCOR1P1, NDNF, NDST2, NDST3, NDUFA3P2, NDUFA5P2, NDUFAF4P4, NDUFB4P6, NEIL3, NEMP1, NEMP2, NETO1, NEURL1B, NEURL2, NEURL4, NFATC3, NFE2L3, NGFR, NHLRC4, NINJ2, NINL, NKAPP1, NKD2, NLGN4X,
NLRC3, NLRP14, NLRP3P1, NMNAT1P1, NOTCH1, NOTCH3, NPFFR2, NPIPB9, NPNT, NPPC, NPR1, NPTX1, NR4A3, NR5A1, NRSN1, NT5C1B, NTF4, NUF2, NUMA1, NUP210, NUP210P3, NUTM2A, NUTM2B, NUTM2D, NUTM2E,
NUTM2G, NYNRIN, OAS2, OBSCN, OFD1P6Y, OGFOD2, OGN, OIP5, OLFM4, OPALIN, OR10AC1, OR10G2, OR13A1, OR1R1, OR2A1, OR2A4, OR2A42, OR2B6, OR2I1, OR3A1, OR3A2, OR3A3, OR52H2P, OR52V1P, OR5BA1P,
OR5BK1P, OR5BT1P, OR6E1P, OR7E122P, OR7E126P, OR7E128P, OR7E38P, OR7E47P, OR8T1P, ORMDL3, OSBPL5, OVOL1, OXCT1, OXCT2, OXCT2P1, OXNAD1, P2RX2, P2RX5, P2RY10, P2RY8, PA2G4P4, PABPC1P7, PABPC4L, PADI6, PAFAH2,
PAGE2B, PAGE5, PALD1, PAPLN, PARD3, PARG, PARGP1, PARM1, PARP10, PARP16, PARP4P3, PARVG, PASK, PATZ1, PAX1, PAX9, PBK, PBX2, PBX2P1, PBX4, PCBP2, PCBP2P1, PCBP3, PCDH12, PCED1CP,
PCSK4, PDCD1, PDCD1LG2, PDCL3P5, PDE7A, PDE7B, PDSS1, PDZK1P1, PEBP1P3, PELI2, PEX5, PFN1P10, PFN1P3, PFN1P4, PFN1P6, PFN1P8, PGA4, PGA5, PGAM2, PGBD4P1, PGBD4P3, PGGHG, PGLYRP4, PGM5, PHB1P12,
PHB1P13, PHB1P6, PHB1P9, PHF19, PHKA2, PI16, PI3, PI4K2B, PIK3C2B, PIK3CG, PIK3IP1, PIK3R5, PIK3R6, PITPNM2, PKD1L3, PKD1P1, PKDCC, PKMYT1, PKP1, PKP3, PLA2G2F, PLA2G4F, PLA2G6, PLAC9, PLCB2,
PLCG1, PLCG2, PLCH1, PLCH2, PLCL1, PLEK2, PLEKHF1, PLEKHG1, PLGLB1, PLGLB2, PLK1, PLK4, PLN, PLTP, PLVAP, PLXDC1, PLXND1, PNMA8B, PNOC, PODN, POLD1, POM121L9P, POMC, PON1, POSTN,
POU4F1, PPEF2, PPM1M, PPP1R16B, PPP1R1C, PPP1R26P1, PPP1R2B, PPP1R2P1, PPP1R2P2, PPP1R35, PPP1R9B, PPP2R3B, PRB1, PRB3, PRB4, PRC1, PRG2, PRG3, PRH2, PRIM2, PRKCB, PRKCG, PRKCH, PRKCQ, PRKG1,
PRL, PROB1, PROSER2, PRR12, PRR13P1, PRR13P2, PRRX1, PRSS1, PRSS16, PRSS2, PRSS3P1, PRSS3P3, PRSS51, PRSS58, PRSS8, PRTN3, PSD4, PSMB11, PSORS1C2, PTCH2, PTCRA, PTENP1, PTGDR2, PTGER4, PTK2B,
PTK7, PTMA, PTP4A1P6, PTPN22, PTPN7, PTPRC, PTPRCAP, PTPRK, PTPRM, PTPRT, PTPRU, PVRIG, PWWP2AP1, PXDNL, PZP2P, R3HDM2P1, RAB19, RAB28P5, RAB3IL1, RAB40AL, RAB40C, RAB42, RAB43, RAB7B, RACGAP1,
RAD23BP1, RAD51AP1P1, RAD54L, RAF1P1, RAG1, RAG2, RAI2, RAMP3, RAPGEF5, RASAL3, RASD1, RASGRP1, RASGRP2, RASIP1, RASSF10, RASSF5, RASSF6, RBBP4P2, RBM12B, RBM15, RBM38, RBMXL2, RCC2, RCN1P2, RCSD1,
RECQL4, RELL2, RELT, REP15, RETREG1, RFESD, RFTN1, RGCC, RGPD1, RGPD2, RGPD3, RGS1, RGS10, RGS14, RGS17P1, RGS5, RHCG, RHOBTB2, RHOF, RHOH, RHOT1P2, RHOV, RHOXF1P1, RHPN1, RIC1,
RIMBP3, RIMBP3B, RIMBP3C, RIPK4, RLN1, RMI2, RNASE1, RNASE2, RNASE3, RNASE6, RNASE7, RNASEH2B, RNF103-CHMP3, RNF152P1, RNF166, RNF169, RNF32, RNY4P13, ROBO4, ROR2, RORC, RPL13P4, RPL17P3, RPL18P10, RPL23AP11,
RPL23AP14, RPL23AP23, RPL23AP34, RPL23AP42, RPL23AP51, RPL23AP60, RPL23AP64, RPL23AP67, RPL29P23, RPL7P42, RPL7P45, RPS10P16, RPS12P27, RPS16P5, RPS21P4, RPS29P22, RPS4XP16, RPSAP41, RPTN, RPTOR, RRM2, RRN3P2, RTEL1-TNFRSF6B, RTEL1P1, RTL1,
RTP5, RTTN, RUFY4, RUMY1, RUMY2, RUMY3, RUMY4, S100A11P1, S100A7, S100A8, S100A9, SAA1, SAA2, SAA2-SAA4, SAA4, SACK1A, SACK1B, SAMD1, SAMD11P1, SAMD9, SAMD9L, SAPCD1, SAPCD2, SARDH, SASH3,
SASS6, SATB1, SBF1, SBSN, SCAI, SCAND3, SCARA3, SCARA5, SCEL, SCGB1A1, SCML4, SCN3A, SCN4B, SCN7A, SCNN1G, SCX, SDK1, SEC31B, SELE, SEMA3F, SEMA7A, SEPTIN1, SEPTIN14P12, SEPTIN14P19, SEPTIN6,
SEPTIN7P6, SEPTIN9, SERPINB12, SERPINB13, SERPINB3, SERPINB4, SERPINB5, SERTAD2, SERTM2, SETP9, SFN, SFTPA2, SGO1, SH2D1A, SH2D2A, SH2D3C, SH2D7, SH3BP1, SH3BP5L, SH3RF3, SH3TC1, SIGLEC1, SIGLEC6, SIRPG, SIT1,
SIX1, SIX2, SIX5, SKA3, SKAP1, SKOR1, SLA, SLAIN1, SLAMF1, SLAMF8, SLC17A8, SLC18A2, SLC20A1P2, SLC25A1P5, SLC25A24P1, SLC25A24P2, SLC25A52, SLC26A7, SLC27A6, SLC29A1, SLC39A2, SLC45A4, SLC46A2, SLC5A10, SLC68A2P,
SLC6A1, SLC6A3, SLC7A3, SLC7A6, SLC9A3, SLC9A9, SLC9C1, SLCO2A1, SLCO2B1, SLCO5A1, SLFN5, SLIT1, SLIT3, SLPI, SLURP1, SMAD1, SMG1P2, SMG1P6, SMIM2, SMO, SMOC2, SMPD3, SMURF2P1, SNED1, SNRK,
SNRPCP3, SNRPFP2, SNRPGP18, SNX18P26, SNX18P3, SNX18P4, SNX18P8, SNX20, SOCS1, SOCS3, SOD3, SORCS2, SOX17, SOX18, SP140, SP7, SPAG5, SPARCL1, SPATA31C2, SPDYE15, SPDYE18, SPDYE22P, SPDYE6, SPECC1L-ADORA2A, SPEM1,
SPIC, SPINK5, SPINK7, SPN, SPNS3, SPOCK2, SPRED2, SPRR1B, SPRR2A, SPRR2D, SPRR3, SPSB1, SPTA1, SPTLC1P1, SPX, SRD5A2, SRP54-AS1, SRPX, SRY, SSPN, SSPOP, SSTR3, SSXP10, ST13P10, ST13P11,
ST13P15, ST14, ST3GAL1P1, STAB1, STAB2, STAG3, STARD5, STIMATE-MUSTN1, STK11IP, STK25P1, STK26, STK32B, STK39, STMN1P1, STMN3, STOX1, STRA8, STX16-NPEPL1, SUGT1P1, SUGT1P2, SUN2, SUSD3, SUV39H1, SVIL2P, SYK,
SYNGAP1, SYNM, SYNPO2, SYTL3, TACSTD2, TAGAP, TARDBPP2, TAS2R12P, TAS2R13, TAS2R15P, TAS2R19, TAS2R30, TAS2R31, TAS2R43, TAS2R46, TAS2R64P, TATDN2, TBATA, TBC1D10C, TBC1D14, TBC1D19, TBC1D26, TBC1D2B, TC2N, TCAF2P1,
TCF12, TCF19, TCF7, TCL1A, TCP10L, TDH, TDRD10, TDRKH, TENM1, TENM2, TENM3, TEPSIN, TERT, TESPA1, TET1, TEX101, TEX14BP, TEX21P, TFDP2, TG, TGFB3, TGM1, THA1P, THBS4, THEM5,
THEMIS, THSD1, THSD7B, TIAM1, TICRR, TIFAB, TIMD4, TLR1, TLR9, TM4SF18, TMC8, TMED11P, TMEM102, TMEM131L, TMEM14EP, TMEM191A, TMEM235, TMEM247, TMEM255A, TMEM26, TMEM265, TMEM61, TMEM71, TMEM72, TMIGD2,
TMPO, TMPRSS11A, TMSB4XP6, TNFAIP3, TNFRSF14, TNFSF11, TNFSF8, TNNT3, TNRC6C, TNXB, TOP2A, TOX, TOX2, TP53AIP1, TP53TG3, TP53TG3C, TP63, TP73, TPBGL, TPRG1, TPSP2, TPTE, TPTE2P5, TPX2, TRABD2B,
TRAC, TRAF1, TRAF3IP3, TRAJ1, TRAJ10, TRAJ11, TRAJ12, TRAJ13, TRAJ14, TRAJ16, TRAJ17, TRAJ18, TRAJ19, TRAJ2, TRAJ20, TRAJ21, TRAJ22, TRAJ23, TRAJ24, TRAJ25, TRAJ26, TRAJ27, TRAJ28, TRAJ29, TRAJ3,
TRAJ30, TRAJ31, TRAJ32, TRAJ33, TRAJ34, TRAJ35, TRAJ36, TRAJ37, TRAJ38, TRAJ39, TRAJ4, TRAJ40, TRAJ41, TRAJ42, TRAJ43, TRAJ44, TRAJ45, TRAJ48, TRAJ49, TRAJ5, TRAJ52, TRAJ53, TRAJ54, TRAJ57, TRAJ58,
TRAJ6, TRAJ7, TRAJ8, TRAJ9, TRANK1, TRAPPC10, TRAT1, TRAV1-1, TRAV1-2, TRAV10, TRAV12-1, TRAV12-2, TRAV12-3, TRAV13-1, TRAV13-2, TRAV14DV4, TRAV16, TRAV17, TRAV18, TRAV19, TRAV2, TRAV20, TRAV21, TRAV22, TRAV23DV6,
TRAV24, TRAV25, TRAV26-1, TRAV26-2, TRAV27, TRAV29DV5, TRAV3, TRAV30, TRAV34, TRAV35, TRAV36DV7, TRAV38-1, TRAV38-2DV8, TRAV39, TRAV4, TRAV40, TRAV41, TRAV5, TRAV6, TRAV8-1, TRAV8-2, TRAV8-3, TRAV8-4, TRAV8-5, TRAV8-6,
TRAV9-2, TRBC1, TRBC2, TRBJ1-2, TRBJ1-3, TRBJ1-4, TRBJ1-5, TRBJ1-6, TRBJ2-2, TRBV1, TRBV10-2, TRBV10-3, TRBV11-1, TRBV11-3, TRBV12-1, TRBV12-2, TRBV12-3, TRBV12-4, TRBV12-5, TRBV13, TRBV14, TRBV15, TRBV16, TRBV18, TRBV19,
TRBV2, TRBV20-1, TRBV21-1, TRBV23-1, TRBV24-1, TRBV24OR9-2, TRBV25-1, TRBV26, TRBV27, TRBV28, TRBV29-1, TRBV3-1, TRBV3-2, TRBV30, TRBV4-1, TRBV4-2, TRBV4-3, TRBV5-1, TRBV5-3, TRBV5-4, TRBV5-5, TRBV5-6, TRBV5-7, TRBV5-8, TRBV6-1,
TRBV6-2, TRBV6-3, TRBV6-4, TRBV6-5, TRBV6-6, TRBV6-7, TRBV6-8, TRBV6-9, TRBV7-1, TRBV7-2, TRBV7-3, TRBV7-4, TRBV7-6, TRBV7-7, TRBV7-8, TRBV7-9, TRBV8-2, TRBV9, TRBVA, TRDC, TRDJ2, TRDJ3, TRDV1, TRDV2, TRDV3,
TREML2, TRERF1, TRGC1, TRGC2, TRGV1, TRGV10, TRGV2, TRGV3, TRGV4, TRGV5, TRGV8, TRGV9, TRIM17, TRIM26BP, TRIM29, TRIM43, TRIM43B, TROAP, TRPC5OS, TRPM5, TRPV2, TRPV6, TRRAP, TSHR, TSKS,
TSNAX-DISC1, TSPAN33, TSPEAR, TSPO2, TSPOAP1, TSSK1B, TTC24, TTC36, TTC7A, TTK, TTLL2, TTN, TUBA3C, TUBA3D, TUBA3E, TUBBP5, TXLNB, TXLNGY, TYRO3P, UBASH3A, UBD, UBE2C, UBE2SP1, UBE2V2P2, UBL5P4,
UGT1A6, UGT2B17, UGT3A2, UHRF1, UHRF2, UHRF2P1, UMODL1, UNC5B, UNC5C, UNC5CL, UNC93A, UOX, UROC1, USP20, USP32P3, USP9Y, UTY, VANGL1, VAV1, VCAM1, VDAC1P13, VENTXP6, VILL, VIPR2, VWA2,
VWA8, VWC2L, VWF, VWFP1, WAS, WASHC2FP, WBP1LP1, WDFY4, WDR24, WDR74, WDR81, WDR88, WEE2, WFDC5, WFIKKN2, WHR1B, WHRN, WNK2, WNT11, XCL1, XCR1, XG, XKRX, YBX1P3, YES1P1,
YOD1, YPEL4, YWHAEP7, ZAN, ZAP70, ZBED10P, ZBED2, ZBED6, ZBTB18, ZBTB2, ZBTB32, ZBTB45, ZBTB45P2, ZBTB46, ZBTB8OSP1, ZFP1, ZFY, ZKSCAN2, ZKSCAN7, ZNF137P, ZNF154, ZNF174, ZNF205, ZNF219, ZNF256,
ZNF280D, ZNF304, ZNF316, ZNF324, ZNF324B, ZNF337, ZNF354B, ZNF367, ZNF407, ZNF443, ZNF469, ZNF491, ZNF512, ZNF512B, ZNF518A, ZNF550, ZNF572, ZNF646, ZNF653, ZNF671, ZNF704, ZNF705A, ZNF705EP, ZNF709, ZNF710,
ZNF711, ZNF730, ZNF750, ZNF75D, ZNF767P, ZNF775, ZNF782, ZNF792, ZNF805, ZNF831, ZNF839P1, ZNF862, ZNF887P, ZNRF1, ZP1
